Set: regulation of fatty acid biosynthetic process (GO:0042304)
Species: Drosophila melanogaster
Database: FlyEnrichr library GO Biological Process GeneRIF Predicted zscore
Set type: genes predicted for the term from their co-expression with genes already linked to it

Genes (15):
- disp (dispatched)
- dx (deltex)
- Fcp1 (TFIIF-interacting CTD phosphatase)
- Hsf (Heat shock factor)
- IKKepsilon (I-kappaB kinase epsilon)
- Ir25a (Ionotropic receptor 25a)
- Khc (Kinesin heavy chain)
- Or42b (Odorant receptor 42b)
- Or47b (Odorant receptor 47b)
- Or65a (Odorant receptor 65a)
- Or92a (Odorant receptor 92a)
- Orco (Odorant receptor co-receptor)
- Sec15 (Secretory 15)
- Snmp1 (Sensory neuron membrane protein 1)
- ss (spineless)
